Organism: Homo sapiens
Source: Harmonizome dataset JASPAR Predicted Transcription Factor Targets
Set type: transcription factor
Association: target gene-transcription factor associations predicted using known transcription factor binding site motifs
Measurement: association by computational motif search

Genes (1500):
A4GNT, AAGAB, ABCB8, ABCD3, ABCF1, ABCF3, ABHD12, ABHD6, ABI1, ABITRAM, ABR, ACAT1, ACAT2, ACE, ACER3, ACKR3, ACOT1, ACRBP, ACSF3, ACSL3, ACSM2B, ACSS3, ACTA2, ACTR3, ADA,
ADAM17, ADAM2, ADAM30, ADAMTS10, ADAMTS12, ADAMTS16, ADAMTS17, ADARB2, ADGRF3, ADGRF5, ADM5, ADPGK, ADPRM, ADRA1A, ADSS2, AFAP1L1, AGBL5, AGR3, AIF1L, AKAP10, AKR1C2, AKT1S1, ALDH3A1, ALDOB, ALG13,
ALG1L1P, ALOX5, ALPK3, AMD1, AMMECR1L, AMPD1, AMPD3, ANGPT4, ANK1, ANKFY1, ANKMY1, ANKRD2, ANKRD23, ANKRD44, ANKRD45, ANKRD52, ANKRD6, ANKZF1, ANO2, ANO3, ANTXR1, ANXA2R, AOC2, AP1S1, AP2A1,
AP3S1, APBB2, APC, APCDD1L, APEX1, APMAP, APOA4, APPBP2, AREG, ARHGAP20, ARHGAP40, ARHGEF12, ARHGEF18, ARHGEF28, ARID4A, ARID5A, ARL11, ARL15, ARMC12, ARSA, ARTN, ARV1, ARX, ASB3, ASCC3,
ASIC4, ASPHD2, ASXL1, ATF7, ATG10, ATL1, ATN1, ATOX1, ATP10A, ATP2A3, ATP2C2, ATP5F1E, ATP5ME, ATP5PD, ATP6V1C1, ATP6V1G2-DDX39B, ATP8A2, ATPAF1, ATRAID, ATXN3, AVL9, BAAT, BBX, BCAM, BCAT1,
BCAT2, BCDIN3D, BCKDK, BCL2, BCL2L15, BCL7A, BDH2, BEX4, BHLHE22, BIN3, BLZF1, BMP3, BMP4, BOD1L1, BOP1, BORCS6, BRD2, BRD7, BTBD16, BTBD18, BTBD19, BTBD7, BTG3, BTNL9, C10orf53,
C17orf100, C1orf116, C1QTNF7, C1R, C2orf42, C4BPA, C5orf52, C6orf62, C7orf25, C7orf33, C8orf34, C9orf43, CA11, CABIN1, CACNB4, CACNG2, CACUL1, CALB1, CALHM6, CALM1, CAMSAP1, CAMSAP2, CANT1, CAPN1, CAPN10,
CAPRIN2, CAPS2, CARHSP1, CARINH, CASP8, CASR, CBLIF, CBX3, CBX6, CBX8, CCDC102B, CCDC112, CCDC120, CCDC169, CCDC169-SOHLH2, CCDC178, CCDC33, CCDC85B, CCDC88C, CCN6, CCNB2, CCNL2, CCR6, CCR9, CD151,
CD163L1, CD164, CD200R1, CD200R1L, CD24, CD276, CD300C, CD300LB, CDC25A, CDH23, CDH24, CDH7, CDK10, CDK11A, CDK11B, CDK19, CDKL2, CDKN2B, CELA3B, CENATAC, CENPL, CEP112, CEP15, CEP162, CEP164,
CEP63, CERS2, CERS3, CERT1, CFAP45, CFAP57, CFAP61, CFLAR, CHCHD1, CHCHD6, CHCHD7, CHRFAM7A, CHRND, CHTOP, CIAO2B, CIDEB, CIRSR, CIZ1, CKM, CKS1B, CLDN11, CLDN14, CLDN19, CLDN8, CLGN,
CLIP2, CLNK, CLPTM1L, CMTM8, CNGA3, CNN3, CNTN2, COL16A1, COL4A2, COL8A1, COMMD4, COQ6, CORO2B, COX15, COX16, COX18, COX6A2, COX6B2, COX7C, CPA5, CPAP, CPNE1, CPNE2, CPS1, CPT2,
CRACR2A, CRBN, CREBRF, CRHR2, CSAG2, CSF1, CSNK1G2, CSRNP1, CSRNP3, CSRP1, CSTF3, CTBP2, CTCF, CTCFL, CTDNEP1, CTNNB1, CTSL, CTSZ, CUL4B, CUX1, CWC27, CX3CR1, CYLC1, CYP21A2, CYP2A6,
CYP2A7, CYP4A11, CYP4F22, D2HGDH, DCAF4L2, DCAF5, DCAF6, DCDC2, DCK, DCLK1, DCTN1, DCX, DDIT3, DDN, DDR1, DDX17, DDX20, DDX39B, DDX49, DEAF1, DEF8, DEFB123, DEFB126, DENND2D, DENR,
DEPDC1B, DEPDC5, DGKG, DHH, DHRSX, DHX36, DHX38, DIDO1, DIRAS1, DISP3, DLX4, DMC1, DMD, DMRT3, DMTN, DNAAF9, DNAI3, DND1, DNM1, DNTTIP1, DNTTIP2, DOCK11, DOCK7, DOCK8, DONSON,
DPP10, DPP3, DPP4, DPYSL4, DRC1, DRD2, DRD5, DSC1, DSCAM, DSP, DTYMK, DUOX2, DUOXA1, DUSP6, DUSP7, DUSP8, DUSP9, DUX4L7, DYDC2, DYNC2LI1, E2F1, E2F8, EBF2, EDN1, EEF2,
EEF2KMT, EFEMP1, EGFL7, EGFL8, EGLN3, EHMT2, EIF1AY, EIF2AK2, EIF2B3, EIF2S3, EIF4A1, EIF4E2, EIF4EBP2, EIF4ENIF1, ELOF1, ELP5, EMC1, EMC3, EMC6, EMC8, EME1, EML4, EMX2, ENPP2, ENSA,
EP400, EPB41, EPHA2, EPHA8, EPM2A, EPYC, ERCC6L2, ERG, ERGIC2, ERVV-2, ESCO1, ESF1, ESPL1, ESRRA, ETFDH, ETV3L, EVI2A, F12, FAAP100, FAM114A2, FAM120C, FAM133B, FAM149B1, FAM153B, FAM161B,
FAM163A, FAM167A, FAM169BP, FAM193B, FAM194C, FAM204A, FAM50A, FAM86B1, FAM86C1P, FAM89B, FAN1, FANCB, FANCI, FANCL, FARS2, FAS, FASTKD2, FBH1, FBXO21, FCGR1BP, FCGRT, FCN2, FDX1, FGF7, FGFR1,
FGFR2, FIBP, FIG4, FIS1, FLACC1, FLOT1, FLVCR2, FMR1, FMR1NB, FOCAD, FOLR3, FOXC2, FOXD1, FOXF1, FOXJ3, FOXK2, FOXL1, FOXP1, FREM1, FREM2, FRZB, FTL, FUOM, FXR1, GABARAPL2,
GABBR1, GABRA5, GABRB3, GADD45A, GALE, GATA3, GDAP1, GDF9, GDNF, GDPD3, GEMIN8, GEN1, GFER, GFOD1, GGCX, GGPS1, GIPC1, GIPC3, GIT1, GJA4, GJA5, GNAI2, GNAO1, GNAT2, GNB2,
GNB5, GNL1, GOLT1A, GPAM, GPBP1, GPHRB, GPNMB, GPR139, GPR19, GPR20, GPR63, GPR83, GPS1, GPX8, GRAP2, GREM1, GRK5, GRK6, GSK3B, GTPBP6, GYPA, GYPE, H1-10, H2AC18, H2AC19,
H2AC8, H2AJ, H2AP, H2AX, H3C14, H4C14, H4C15, HADHA, HAP1, HARS1, HAUS2, HAUS6, HCG26, HCP5, HDAC9, HELZ2, HERC5, HGS, HIC1, HIC2, HIP1, HLA-E, HMG20A, HNRNPA1, HNRNPA2B1,
HNRNPK, HNRNPUL2, HOXB13, HOXB3, HOXC11, HOXC8, HOXD8, HP1BP3, HPN, HRAS, HROB, HS1BP3, HS2ST1, HS3ST1, HSCB, HSD3B7, HSPA6, HSPA9, HSPBAP1, HSPE1, HSPG2, HTR2A, HTRA1, HYAL4, ICAM1,
ICE1, IDO1, IDS, IFIT3, IFNA14, IFNA2, IFNA8, IFRD1, IFT20, IFT70B, IFT74, IFT88, IGF1R, IGF2BP1, IGFALS, IGSF11, IL17C, IL17RC, IL1R2, IL33R, IL4R, ILF3, IMMP2L, ING1, INIP,
INO80D, INTS5, INTS6, IPO8, IRF2BP2, ISCU, ISYNA1, ITGA5, ITGAV, ITGB3, ITGB4, ITGB5, ITIH1, ITIH2, ITM2A, ITPK1, ITPKC, IVL, JAK2, JARID2, JCAD, JMJD8, KAT14, KAT6B, KCNA2,
KCND3, KCNE5, KCNH1, KCNJ15, KCNJ4, KCNJ5-AS1, KCNK16, KCNN2, KCNS3, KCP, KDM6B, KIAA1549, KIF17, KIF18B, KIF2A, KIF7, KIN, KIR2DL1, KIR2DL2, KIR2DL3, KIR2DS1, KIR2DS3, KIR2DS4, KIR3DL1, KIR3DS1,
KLF3, KLF5, KLHL6, KLRF2, KMT2E, KMT5B, KNL1, KPNA4, KRT5, KRT74, KRTAP10-5, KRTAP22-2, KRTAP4-2, KRTAP4-8, KRTAP5-3, KRTAP6-3, L3MBTL4, LAMA3, LAMP2, LARP7, LDHA, LDLRAD1, LEP, LGI4, LGR5,
LHPP, LIAT1, LINC00685, LINC01565, LINC02694, LINC02860, LINC02909, LIPG, LMNTD2, LMO3, LOC154872, LOC401242, LOC646903, LPCAT2, LPCAT3, LPGAT1, LRP1, LRPAP1, LRRC25, LRRC34, LRRC36, LRRC3B, LRRC41, LRRC4B, LRRC70,
LRRN4, LRRTM1, LSG1, LSM2, LSM3, LSMEM2, LSR, LUC7L, LUZP6, LVRN, LY86, LYSMD2, LZIC, MAB21L1, MACROD2, MAD2L1BP, MAGEA4, MAGEB18, MAGI1, MAL, MAN1A1, MAP3K6, MBD1, MBD3L1, MBD3L2,
MBD6, MBTD1, MCHR2, MCM3, MDH1, MECOM, MED14, MED15, MED20, MED31, MEFV, MEIS2, MELTF, METAP1, METTL27, METTL8, MFF, MFN1, MFSD6, MGA, MIB2, MICAL2, MILR1, MIPOL1, MIR1193,
MIR196B, MIR3648-1, MIR3687-1, MIR744, MLLT3, MLYCD, MME, MMP23B, MMP7, MN1, MORC1, MOV10, MPC2, MPG, MPPED2, MRAS, MRC1, MROH2B, MRPL18, MRPL32, MRPL40, MRPL46, MRPL51, MRPS11, MRPS18C,
MRPS9, MS4A14, MS4A6A, MSMB, MSX1, MSX2, MT1A, MT1E, MTAP, MTBP, MTCL2, MTPN, MTRFR, MTUS2, MTX1, MVB12B, MX2, MXD1, MYH15, MYL5, MYL6B, MYO10, MYO5B, MYOCD, MYRIP,
MYT1, NAA38, NADK, NARF, NAT1, NAXD, NBPF14, NCALD, NCK1, NCOA2, NCOA4, NCOA6, NDUFA6, NDUFAF2, NDUFAF8, NDUFB6, NDUFC1, NDUFS4, NDUFV1, NEK2, NEU1, NEU4, NEURL1, NFIB, NGLY1,
NHLRC1, NHLRC4, NICOL1, NIPBL, NIPSNAP3A, NKAPL, NKD1, NKX2-1, NMB, NNAT, NOC3L, NOC4L, NOL4, NOP10, NOS1, NOVA1, NPAS3, NPC2, NPS, NPTN, NR2C2, NR2F2, NRG3, NSD1, NSD3,
NSUN2, NT5C2, NTS, NUDT1, NUDT12, NUDT15, NUP210L, NUP98, NXF2B, NXN, NXT1, OAS1, OBI1, OCM, ODAD2, ODC1, ODF1, OGDHL, OLA1, OLIG2, OPHN1, OPN3, OR51M1, ORC4, OSBP2,
OSBPL9, OSR1, PABIR2, PABPC1L2A, PABPC1L2B, PADI2, PALB2, PALLD, PALMD, PAMR1, PANK4, PAOX, PAQR8, PATL2, PAWR, PAX6, PCBP3, PCBP4, PCDH19, PCDH8, PCDHA12, PCDHA2, PCDHGA11, PCLO, PCNA,
PCSK2, PCYT2, PDAP1, PDCD10, PDCD2, PDE12, PDE1C, PDE4D, PDE6C, PDGFC, PDGFD, PDSS1, PDZD2, PDZRN4, PELI1, PENK, PER2, PERP, PEX2, PEX5, PEX5L, PFAS, PFKFB3, PFN2, PGAP2,
PGBD1, PGCKA1, PGD, PHAX, PHF21B, PHF23, PHLDA1, PHLDA2, PHLDB1, PI3, PIGK, PIGM, PIGN, PIGS, PIK3CA, PIK3R1, PIM1, PIPOX, PIRT, PITX3, PKM, PKP2, PLAC1, PLAT, PLEKHA7,
PLEKHH2, PLEKHH3, PLEKHO2, PLGRKT, PLOD2, PLPP5, PLSCR3, PNMA1, PNMA2, PNMA5, PNPO, PNRC1, POGLUT3, POLR1G, POLR2C, POLR2L, POPDC2, POT1, POU5F1, PPIF, PPIL4, PPM1B, PPM1J, PPP1R13L, PPP1R2,
PPP1R9B, PPP2R3A, PPP2R5E, PPP4R3B, PRAMEF1, PRAMEF14, PRAMEF2, PRDM12, PRDM5, PRDX1, PREX2, PRIM2, PRKAA1, PRKAG1, PRKCE, PROM1, PROX1, PRPF3, PRR15L, PRR16, PRR20A, PRR20B, PRR20C, PRR20D, PRR20E,
PRR22, PRR3, PRR34, PRR4, PRRC2A, PRRG2, PRSS16, PRSS35, PRY, PRY2, PSCA, PSMA1, PSMA6, PSMA8, PSMC5, PSMD3, PSMD4, PSMG2, PTBP1, PTGER3, PTH2, PTP4A1, PTPN7, PXMP2, PXMP4,
RAB19, RAB3B, RAB3IP, RAB5IF, RABL3, RAI14, RAP1B, RAP1GAP, RAP2B, RARRES2, RARS1, RASA1, RASSF1, RASSF7, RAVER2, RB1CC1, RBBP8, RBMX, RBMX2, RBMY1A1, RBMY1B, RBMY1D, RBMY1E, RBMY1J, RBP4,
RBPJ, RCAN1, RCE1, RDH16, REG1A, REN, REPS1, REXO1L1P, REXO1L2P, RFLNB, RFNG, RGPD6, RHBDD3, RHBDF1, RHBG, RHCE, RHD, RHOBTB2, RHOT1, RIN2, RLBP1, RLN1, RMI1, RNASEH2A, RNF122,
RNF14, RNF145, RNF169, RNF180, RNF2, RNF39, ROBO2, ROS1, RPL7A, RPS12, RPS15, RPS20, RPS26, RPS27, RPS6KA2, RPS7, RPS9, RRAS, RSPRY1, RSRC2, RTCB, RTL8A, RTN1, RUMY2, RUSC1,
RXFP3, S100B, SACK1E, SAFB, SAGE1, SAMD3, SAMD8, SAMHD1, SAMTOR, SAPCD1, SATB2, SAXO1, SBSPON, SC5D, SCAF1, SCG3, SCGB1D1, SCGB1D2, SCGB1D4, SCGB3A2, SCMH1, SCN1A, SCPEP1, SEC22B, SEC23B,
SEC62, SEL1L2, SELENON, SELENOP, SEMA3B, SEMA5A, SEPHS2, SERPINA11, SERPINA7, SERPINB5, SERPINE1, SERPINI1, SERTAD3, SETD1B, SETD2, SETD5, SETDB1, SFPQ, SFXN5, SGCD, SGCG, SGMS1, SH2D3A, SH3GLB1, SHARPIN,
SHKBP1, SIAH1, SIGLEC10, SIK1, SIM1, SIN3A, SIN3B, SINHCAF, SIPA1L1, SIPA1L3, SLA, SLAIN1, SLC12A2, SLC16A14, SLC20A1, SLC22A2, SLC22A3, SLC23A2, SLC25A14, SLC25A26, SLC25A51, SLC26A5, SLC27A1, SLC27A4, SLC28A3,
SLC2A14, SLC2A9, SLC31A2, SLC35H1, SLC37A4, SLC38A2, SLC38A3, SLC38A4, SLC39A2, SLC39A8, SLC41A1, SLC44A4, SLC45A2, SLC49A4, SLC4A10, SLC4A11, SLC5A11, SLC67A1, SLC6A19, SLC6A6, SLC75A1, SLC7A3, SLC7A8, SLCO1A2, SLCO6A1,
SLIT3, SLITRK1, SMAD9, SMAP2, SMARCA5, SMARCD3, SMC6, SMCO4, SMG7, SMIM21, SMIM3, SMIM43, SMO, SMYD4, SNAPC1, SNAPC4, SNCA, SNCB, SNORD77, SNORD83A, SNRPA1, SNTG2, SNX12, SNX6, SOWAHA,
SOX5, SOX6, SP5, SPAG7, SPATA6, SPC25, SPHK1, SPINK13, SPIRE1, SPIRE2, SPRR2F, SPTA1, SPTB, SPTBN1, SPTBN5, SRI, SRP9, SRSF1, SRSF6, SSUH2, SSX2IP, ST18, ST6GALNAC4, ST8SIA5, STAM,
STARD3NL, STARD8, STAT2, STEAP3, STIM2, STK11IP, STK36, STON1-GTF2A1L, STPG3, STPG4, STRA6, STX3, SUCO, SUGCT, SULF2, SUMO2, SUV39H2, SYBU, SYCP2L, SYNPR, SYT1, SYT7, SYTL2, SYVN1, TACC1,
TACR1, TAF1D, TAF7, TAFA5, TAGAP, TAL1, TANK, TATDN2, TATDN3, TBC1D14, TBC1D32, TBL1X, TBX15, TBX5, TBXAS1, TCEAL4, TCF19, TCIRG1, TCP1, TCTN1, TCTN2, TCTN3, TDG, TDRD5, TEAD3,
TEKT3, TEKTL1, TENT4B, TEP1, TET1, TEX14, TEX36, TFB1M, TGDS, TGIF1, THAP7, THBD, THOC2, THUMPD1, TIMM50, TIMM8A, TLE4, TM4SF5, TMC6, TMED3, TMEM121B, TMEM150A, TMEM165, TMEM168, TMEM184C,
TMEM196, TMEM204, TMEM243, TMEM245, TMEM37, TMEM62, TMEM72, TMLHE, TMTC1, TNF, TNFAIP6, TNFRSF13B, TNIP3, TNKS2, TNS1, TNXB, TOP1, TP53INP1, TPBG, TPCN1, TPRG1L, TPTE2P1, TRAPPC3, TRAPPC3L, TRAPPC9,
TRIM23, TRIM26, TRIM3, TRIM40, TRIM44, TRIM45, TRIM7, TRIM72, TRIP11, TRIP12, TRMT2B, TRMT61A, TRNT1, TRPC3, TRPC4, TRPM6, TSEN15, TSPAN17, TSPAN4, TSPY2, TSPYL1, TSSC4, TTC38, TTC9C, TTLL10,
TTLL11, TTLL12, TTLL5, TUB, TUBD1, TULP1, TYMSOS, UBA2, UBA5, UBAP1, UBE2A, UBE2W, UBE4B, UBN1, UBTD2, UBTF, UCN, UGP2, UGT8, UIMC1, ULBP2, UNC45A, UNC45B, UNC5CL, UNC93B1,
UPK1B, UQCRH, UQCRQ, USH1G, USP18, USP37, USP53, USP9Y, UTP18, UTP6, VANGL1, VARS1, VAV3, VAX1, VCF1, VDR, VEPH1, VGLL4, VILL, VIPAS39, VNN1, VNN2, VOPP1, VPS33B, VPS37D,
VSIG10, VSX1, WASHC2A, WBP1L, WDR12, WDR20, WDR81, WDR93, WRAP53, WSB2, XAGE1B, XDH, XPO5, XRCC2, XRN1, ZBED1, ZBTB14, ZBTB16, ZBTB26, ZBTB7B, ZBTB9, ZC2HC1A, ZC3H18, ZC3H6, ZCCHC13,
ZCCHC14, ZCCHC7, ZCCHC9, ZDHHC13, ZDHHC14, ZDHHC3, ZDHHC6, ZEB2, ZFC3H1, ZFP57, ZFPL1, ZFTRAF1, ZGRF1, ZIC3, ZNF133, ZNF136, ZNF17, ZNF174, ZNF18, ZNF207, ZNF225, ZNF230, ZNF281, ZNF287, ZNF30,
ZNF37A, ZNF385A, ZNF391, ZNF398, ZNF415, ZNF449, ZNF470, ZNF558, ZNF581, ZNF589, ZNF595, ZNF619, ZNF641, ZNF644, ZNF674, ZNF689, ZNF695, ZNF697, ZNF718, ZNF781, ZNF879, ZSCAN2, ZSCAN26, ZSCAN31, ZSCAN9

Set: ELK1
ELK1, member of ETS oncogene family. This gene is a member of the Ets family of transcription factors and of the ternary complex factor (TCF) subfamily. Proteins of the TCF subfamily form a ternary complex by binding to the the serum response factor and the serum response element in the promoter of the c-fos proto-oncogene. The protein encoded by this gene is a nuclear target for the ras-raf-MAPK signaling cascade. This gene produces multiple isoforms by using alternative translational start codons and by alternative splicing. Related pseudogenes have been identified on chromosomes 7 and 14. [provided by RefSeq, Mar 2012] (NCBI Entrez Gene Database, 2002)
Link: http://www.ncbi.nlm.nih.gov/gene/2002
